# follicular thyroid carcinoma

Organism: Rattus norvegicus
Source: Rat Genome Database disease ontology annotations
Evidence codes: ISO sequence orthology; ISS sequence or structural similarity

A differentiated thyroid gland carcinoma that has material basis in follicular cells.

Genes annotated directly (9):
- Nras (NRAS proto-oncogene, GTPase): ISO from ClinVar PMID:12727991
- Pten (phosphatase and tensin homolog): ISS from MouseDO
- Polg (DNA polymerase gamma, catalytic subunit): ISO from ClinVar PMID:21880868
- Msh2 (mutS homolog 2): ISO from ClinVar PMID:25741868
- Dicer1 (dicer 1 ribonuclease III): ISO from ClinVar PMID:17920623
- Minpp1 (multiple inositol-polyphosphate phosphatase 1): ISO from ClinVar
- Kras (KRAS proto-oncogene, GTPase): ISO from CTD PMID:27440272
- Thrb (thyroid hormone receptor beta): ISO from CTD PMID:27440272; ISS from MouseDO
- Prkar1a (protein kinase cAMP-dependent type I regulatory subunit alpha): ISS from MouseDO

Further genes annotated to more specific terms (3):
Cbx7, Ndufa13, Psmb9

Identifier: DOID:3962
Synonyms: follicular adenocarcinoma; follicular adenocarcinomas; follicular adenocarcinoma, well differentiated; follicular carcinoma; follicular carcinoma of the thyroid gland; follicular thyroid carcinomas
Parent terms: is a differentiated high-grade thyroid carcinoma
Child terms with annotated genes: oncocytic carcinoma of the thyroid (3)
